Organism: Homo sapiens
Source: Enrichr library Virus-Host PPI P-HIPSTer 2020
Set type: human proteins that interact, or are predicted to interact, with a virus or viral protein
Resource: http://phipster.org/

Genes (19):
FN1, CD4, YWHAG, YWHAQ, VCAM1, CD8A, GPA33, MPZL3, ITGA4, CTLA4, YWHAH, TRGV3, YWHAB, CD244, CD8B, BAG3, YWHAZ, GRB2, YWHAE

Gene set: Influenza A virus (A/Puerto Rico/8/1934(H1N1)) neuraminidase (gene: NA)
